Set: Vagina Female 70-79
Species: Homo sapiens
Database: Enrichr library GTEx Tissues V8 2023
Set type: genes expressed above or below average in a tissue or tissue sample
Resource: https://gtexportal.org/home/

Up-regulated or higher (100):
- AADACL4 (arylacetamide deacetylase like 4)
- ADAM33 (ADAM metallopeptidase domain 33)
- ADAMTSL5 (ADAMTS like 5)
- ADGRG4 (adhesion G protein-coupled receptor G4)
- ALOX12 (arachidonate 12-lipoxygenase, 12S type)
- AR (androgen receptor)
- BDKRB2 (bradykinin receptor B2)
- BMP4 (bone morphogenetic protein 4)
- C17orf67 (chromosome 17 open reading frame 67)
- CGNL1 (cingulin like 1)
- COG5 (component of oligomeric golgi complex 5)
- COL16A1 (collagen type XVI alpha 1 chain)
- CRCT1 (cysteine rich C-terminal 1)
- CYP27C1 (cytochrome P450 family 27 subfamily C member 1)
- DIO3 (iodothyronine deiodinase 3)
- EDN2 (endothelin 2)
- EDN3 (endothelin 3)
- EPB41L4A (erythrocyte membrane protein band 4.1 like 4A)
- ESR1 (estrogen receptor 1)
- EVX1 (even-skipped homeobox 1)
- FBLN1 (fibulin 1)
- FGF10 (fibroblast growth factor 10)
- FLT3LG (fms related receptor tyrosine kinase 3 ligand)
- FRRS1 (ferric chelate reductase 1)
- FUT5 (fucosyltransferase 5)
- GABRE (gamma-aminobutyric acid type A receptor subunit epsilon)
- GDF7 (growth differentiation factor 7)
- GJE1 (gap junction protein epsilon 1)
- GLIS1 (GLIS family zinc finger 1)
- GOLGA6L9 (golgin A6 family like 9)
- GP6 (glycoprotein VI platelet)
- GPR142 (G protein-coupled receptor 142)
- GSTM2 (glutathione S-transferase mu 2)
- HCG22 (HLA complex group 22)
- HOXA13 (homeobox A13)
- HOXD10 (homeobox D10)
- HOXD11 (homeobox D11)
- HOXD12 (homeobox D12)
- HOXD13 (homeobox D13)
- HOXD3 (homeobox D3)
- HOXD9 (homeobox D9)
- HP1BP3 (heterochromatin protein 1 binding protein 3)
- HPGD (15-hydroxyprostaglandin dehydrogenase)
- HPSE2 (heparanase 2 (inactive))
- HSD17B1 (hydroxysteroid 17-beta dehydrogenase 1)
- IER5L (immediate early response 5 like)
- IGDCC4 (immunoglobulin superfamily DCC subclass member 4)
- ISL1 (ISL LIM homeobox 1)
- KLK12 (kallikrein related peptidase 12)
- LCE3D (late cornified envelope 3D)
- LPAR6 (lysophosphatidic acid receptor 6)
- LRFN5 (leucine rich repeat and fibronectin type III domain containing 5)
- LRP6 (LDL receptor related protein 6)
- MASP1 (MBL associated serine protease 1)
- MATN1 (matrilin 1)
- MATN2 (matrilin 2)
- MICA (MHC class I polypeptide-related sequence A)
- MRGPRE (MAS related GPR family member E)
- MSGN1 (mesogenin 1)
- NBL1 (NBL1, DAN family BMP antagonist)
- NFATC4 (nuclear factor of activated T cells 4)
- NXNL2 (nucleoredoxin like 2)
- OFD1 (OFD1 centriole and centriolar satellite protein)
- OR2A14 (olfactory receptor family 2 subfamily A member 14)
- OSR2 (odd-skipped related transciption factor 2)
- PABPC4L (poly(A) binding protein cytoplasmic 4 like)
- PAMR1 (peptidase domain containing associated with muscle regeneration 1)
- PI16 (peptidase inhibitor 16)
- PRLR (prolactin receptor)
- PRSS12 (serine protease 12)
- RAD52 (RAD52 DNA repair protein)
- RNF223 (ring finger protein 223)
- RSPO1 (R-spondin 1)
- SALL3 (spalt like transcription factor 3)
- SFRP1 (secreted frizzled related protein 1)
- SMO (smoothened, frizzled class receptor)
- SOX7 (SRY-box transcription factor 7)
- SPAG11B (sperm associated antigen 11B)
- SPEF2 (sperm flagellar and cilia associated 2)
- SPINK5 (serine peptidase inhibitor Kazal type 5)
- SPINK7 (serine peptidase inhibitor Kazal type 7)
- SPON2 (spondin 2)
- SUMO4 (small ubiquitin like modifier 4)
- SUPT20HL1 (SUPT20H like 1)
- TBC1D3 (TBC1 domain family member 3)
- TBX6 (T-box transcription factor 6)
- TMEM200B (transmembrane protein 200B)
- TMPRSS11A (transmembrane serine protease 11A)
- TMPRSS11D (transmembrane serine protease 11D)
- TMPRSS11E (transmembrane serine protease 11E)
- TTLL3 (tubulin tyrosine ligase like 3)
- VIPR2 (vasoactive intestinal peptide receptor 2)
- VSIG10L (V-set and immunoglobulin domain containing 10 like)
- WDR27 (WD repeat domain 27)
- WNT2B (Wnt family member 2B)
- ZNF232 (zinc finger protein 232)
- ZNF558 (zinc finger protein 558)
- ZNF630 (zinc finger protein 630)
- ZNF808 (zinc finger protein 808)
- ZNF83 (zinc finger protein 83)
